Gene set: Cerulean cataract ORPHA:98989
Species: Homo sapiens
Database: Enrichr library Orphanet Augmented 2021
Set type: genes associated with a disease
Resource: http://www.orphadata.org/

Genes (104):
CADM1 ESX1 COL26A1 GET1P1 HMX1 SERTM1 BEX3 CRYGB PTF1A SLITRK3 GADD45G CACNG5 KCNB2 CCKBR SYT6 SOX3 SLC7A3 GARIN5A TMEM132E TMEM229A SHISAL2B CENPVL1 OTOG NPPC QRFPR
CUX2 ZNF423 TAFA4 CBLN1 IGDCC3 RND2 NPTX2 RPRM ZIC3 CRTAC1 IRS4 CRYGFP ZCCHC12 ATOH7 UGT3A2 RPL23AP49 GPC3 EMILIN3 GHRHR ECEL1 PAK5 NHLH2 COL2A1 SLC35F1 PGBD5
SALL3 HELT BTBD17 SPSB4 MYO3A RPS27P25 RBP1 NUDT10 LBX1 MSI1 CDO1 MYCN CRYGEP NAP1L3 PSKH2 MOS CCDC177 EPHA8 BEX4 NEFM INSM1 IGSF21 RXRG CAMKV CALCB
ADCYAP1R1 FOXB1 MIP MAPK4 TMEM179 CNTFR DPYSL5 ALKAL1 FBLL1 PDPN CHRNA4 CRYGD OTX2 CRYGC CHST8 FOXN4 CRYGA ZDHHC22 MAF FXYD6 GPR50 NUDT11 CRYBB2 MPPED1 SALL1
BEX5 SEMA5B TMSB15A MAGEL2
